Compound: pirarubicin
Species: Homo sapiens
Database: DSigDB
Evidence: ChEMBL activity

Targets (2):
- HTT (huntingtin): Potency 3981.1 nM
- KMT2A (lysine methyltransferase 2A): Potency 63095.7 nM
